# Fetal Development-L1-CSH1 CSH2 Positive Cells

Organism: Homo sapiens
Source: Enrichr library Azimuth 2023
Set type: marker genes of a cell type
Resource: https://azimuth.hubmapconsortium.org/

Genes (9):
- XAGE3 (X antigen family member 3)
- INSL4 (insulin like 4)
- PSG9 (pregnancy specific beta-1-glycoprotein 9)
- PAGE4 (PAGE family member 4)
- CGA (glycoprotein hormones, alpha polypeptide)
- CSH1 (chorionic somatomammotropin hormone 1)
- CSH2 (chorionic somatomammotropin hormone 2)
- KISS1 (KiSS-1 metastasis suppressor)
- MAGEA10 (MAGE family member A10)
